# FOSL1 (FOS like 1, AP-1 transcription factor subunit) (part 2 of 2)

Organism: Homo sapiens
Source: UniBind robust binding sites
Method: ChIP-seq peaks with a well-placed motif match, within 1000 bases of a transcription start site; from most of the collection's experiments

Genes with a site, most supported first, continued:
H2BC21, MTMR11, PLEKHO1, ANP32E, ADAMTSL4, MIR4257, LOC112268239, AL590133.1, CDC42SE1, AL589765.7, C2CD4D, ENSG00000234614, SPRR1A, SPRR2D, S100A12, S100A5, INTS3, AL513523.4, CFAP141, ENSG00000278694, ATP8B2, LENEP, TRIM46, KRTCAP2, BGLAP,
ENSG00000289593, AL590666.3, NTRK1, SPTA1, IFI16, AIM2, FCER1A, SLAMF9, CD84, F11R, NECTIN4, KLHDC9, MPZ, HSPA6, RN7SL466P, MIR4654, C1orf226, UAP1, LOC127814295, RNA5SP63, LRRC52-AS1, UCK2, ENSG00000234142, Z99943.1, ENSG00000250762,
BLZF1, NME7, ENSG00000231424, RABGAP1L, ENSG00000229407, ENSG00000288574, ENSG00000226570, ENSG00000289099, GS1-204I12.4, RGS2, RO60, UCHL5, LOC124904478, RNU6-570P, KIF14, KDM5B, MGAT4EP, KLHL12, ENSG00000224671, SNRPE, PLEKHA6, ENSG00000226330, LEMD1, RAB29, AC119673.1,
AC244035.2, CD34, ENSG00000287046, ENSG00000228081, ENSG00000231648, HHAT, NTRAS, NEK2, NEK2-DT, RPS6KC1, LINC00210, ENSG00000228536, AL513314.2, HHIPL2, BROX, AIDA, DISP1, LOC102723834, AC099066.1, TMEM63A, SNAP47, LINC02815, RN7SKP276, C1orf198, MIR1182,
TRIM67, DISC1, ENSG00000224436, RN7SL299P, AL122008.1, LINC01348, RPL23AP23, GNG4, LYST, AL139161.1, AL359259.1, AL359764.2, AL359764.3, ENSG00000213026, AKT3, OR14A2, OR2M5, AL356433.1, AL513303.1, LOC107984195, LOC105376381, TASOR2, FBH1, ENSG00000201581, LINC00707,
ENSG00000285988, GATA3, GATA3-AS1, ENSG00000236420, ENSG00000279575, SFTA1P, ENSG00000228027, BEND7, DCLRE1C, ENSG00000237470, PTER, SLC39A12-AS1, NEBL, ENSG00000231920, ARHGAP21, ENSG00000228667, ABI1, RN7SKP132, SVIL, ENSG00000288874, MAP3K8, ENSG00000289874, AL590068.1, RN7SL63P, AL359546.1,
ENSG00000233387, AL353600.1, PARD3, MIR3611, CREM, AL392046.1, ZNF239, CEP164P1, ARHGAP22, AC068898.2, VSTM4, PRKG1, AC069079.1, LOC105378305, ENSG00000227121, ENSG00000232115, PHYHIPL, FAM13C, AC026391.1, ANK3, AL592430.2, ADO, ENSG00000289487, RNU6-543P, AL133551.1,
HKDC1, HK1, FAM241B, LOC124902444, TYSND1, ADAMTS14, UNC5B-AS1, SLC29A3, CHST3, ENSG00000231471, MIR4676, RNU6-833P, AC022400.4, BMS1P4-AGAP5, BMS1P4, ENSG00000290737, GLUD1P3, AL512662.2, RNU6-129P, CCSER2, GRID1-AS2, LDB3, RNU1-19P, AGAP11, SHLD2,
GLUD1, PCGF5, FGFBP3, FGFBP3-AS1, IDE, KIF11, HHEX, ENSG00000237417, RBP4, PLCE1-AS2, AL355490.2, ANKRD2, NANOGP6, BLOC1S2, PCGF6, GSTO1, MIR4295, ENSG00000225292, ENSG00000273904, ENSG00000228169, RNU6-1090P, HSPA12A, SHTN1, AC023283.1, AL357127.1,
ENSG00000288757, EDRF1-DT, LINC00601, C10orf90, GLRX3, FP565171.1, PWWP2B, ENSG00000289039, ENSG00000289633, ADGRA1, ENSG00000256925, RIC8A, MIR6743, IFITM3, RNH1, AP006621.4, TALDO1, SLC25A22, AP2A2, TOLLIP, SYT8, MIR7847, CD81, TSSC4, KCNQ1,
NUP98, PGAP2, RHOG, STIM1, AC090587.2, RRM1, AC113331.1, OR51Q1, TRIM34, TRIM5, SMPD1, NRIP3, NRIP3-DT, TMEM41B, ZNF143, ZNF143-AS1, RPL21P97, SBF2, ZBED5, ZBED5-AS1, ENSG00000255400, ENSG00000254680, ENSG00000290957, NUCB2, GTF2H1,
LDHA, ENSG00000255270, LMO2, ENSG00000220204, CD44, CD44-DT, FJX1, AC010768.2, AC044839.2, LOC101928894, ENSG00000289990, MDK, AC021573.1, AC018410.2, PSMC3, AC090559.2, MIR3161, ENSG00000255146, FAM111B, ENSG00000289635, MS4A5, CCDC86, AP000777.2, RNU6-933P, DDB1,
RPS2P37, GNG3, BSCL2, WDR74, LGALS12, FLRT1, AP000721.2, FERMT3, RPS6KA4, SLC22A11, CDC42BPG, CDC42EP2, ENSG00000290061, MALAT1, ENSG00000278217, MIR4690, RELA, RELA-DT, CST6, BRMS1, TOP6BL, RCE1, KDM2A, POLD4, PITPNM1,
TCIRG1, C11orf24, LOC105369363, ENSG00000255606, AP003555.1, FAM86C1P, ENSG00000291186, MIR3165, NUMA1, LRRC51, LRTOMT, ENSG00000274664, ENSG00000256007, ARAP1-AS2, RELT, ENSG00000256098, ENSG00000255115, SMCO4, PGR, MMP13, AP003027.1, AP003123.1, ENSG00000290078, CFAP68, FDXACB1,
ENSG00000258529, DIXDC1, RNU7-187P, HTR3A, AP000997.3, APOA5, MPZL2, ENSG00000280032, CD3D, AP000941.1, CXCR5, HMBS, ENSG00000263873, ENSG00000289553, BLID, RNU6-592P, UBASH3B, AP002762.3, OR10S1, OR8F1P, OR8Q1P, MSANTD2, MSANTD2-AS1, SLC37A2, VSIG10L2,
CDON, TIRAP, LOC105369558, LINC02098, ARHGAP32, LINC02873, LOC100419058, NTM-AS3, IGSF9B, ENSG00000255327, IQSEC3, WNK1, AC005343.1, CACNA2D4, ENSG00000250770, ENSG00000255983, ENSG00000255966, GAPDH, PIANP, RN7SL380P, LRRC23, ENSG00000111671, RPL13P5, PEX5, AC018653.1,
APOBEC1, RPS20P28, FOXJ2, NECAP1, AC006581.1, MAGOHB, YBX3, BORCS5, LOH12CR2, LOC105369668, ENSG00000200475, ENSG00000244573, AC007655.1, ENSG00000257062, ENSG00000290524, LMNTD1, RASSF8-AS1, CCDC91, AC022364.1, DENND5B, DENND5B-AS1, ENSG00000276058, AC016957.2, YARS2, AC087588.3,
CNTN1, RND1, WNT1, DDN, DDN-AS1, TMBIM6, BCDIN3D, SMARCD1, ATF1, ATG101, ENSG00000257389, RARG, MYG1, ENSG00000257477, ITGA7, AC034102.7, ESYT1, AC034102.6, LRP1, LOC124902947, DCTN2, CDK4, LOC100419700, AC025576.2, LOC105369187,
RPSAP52, AC107308.1, AC025423.1, ENSG00000257818, LGR5, ENSG00000257364, NAP1L1, PAWR, ACSS3, METTL25, CCDC59, LOC100129589, BTG1, ENSG00000245904, CLLU1, TMCC3, ENSG00000287454, AC007513.1, NUP37, PARPBP, C12orf75-AS1, AC007695.1, RPL30P12, CRY1, AC078929.1,
ENSG00000289344, ENSG00000257221, CORO1C, KCTD10, ATP2A2, ENSG00000279925, MYL2, VHRT, ALDH2, ERP29, AC073575.2, RPL7AP60, ENSG00000257359, BICDL1, LOC124900320, ENSG00000223538, AC069209.1, AC069209.2, ENSG00000257097, ARL6IP4, GTF2H3, EIF2B1, AC068790.3, ENSG00000178882, ENSG00000279087,
RNU6-927P, TMEM132B, ENSG00000222438, ENSG00000256810, ENSG00000279283, SNORA49, ANKLE2, ZNF140, ST6GALNAC4P1, CRYL1, IFT88, LOC105370103, LOC124903135, RNF17, SLC7A1, ENSG00000232117, LINC00426, ALOX5AP, ENSG00000236094, ENSG00000288767, SPART-AS1, ENSG00000215483, RN7SKP2, ENSG00000229473, ENSG00000237263,
NRAD1, TSC22D1, LINC00563, GUCY1B2, ENSG00000279677, DIAPH3, DIAPH3-AS1, SSR1P2, UCHL3, ENSG00000261553, LINC00561, ACOD1, SCEL, AL354811.2, ENSG00000286334, GPR183, ENSG00000287330, NALCN-AS1, AL138701.2, RNA5SP38, ENSG00000227248, NAXD, NAXD-AS1, AL442128.2, OR4U1P,
PNP, AL161668.1, OR5AU1, ENSG00000259068, TRAJ61, ENSG00000259003, ENSG00000259054, PSMB11, CDH24, ACIN1, C14orf119, RNF212B, DCAF11, NRL, TINF2, DHRS1, NOP9, STXBP6, AL352984.1, ENSG00000258897, ENSG00000257720, MIR4503, RN7SKP193, TRIM9, ENSG00000258993,
AL365295.1, SAMD4A, ENSG00000258563, ENSG00000258956, RHOJ, PALS1, EIF2S1, RDH12, ENSG00000258689, MAP3K9, SIPA1L1-AS1, ACOT1, ACOT2, BBOF1, ENTPD5, TMED10, AL691403.2, FLVCR2, ENSG00000289347, SPTLC2, ADCK1, GTF2A1, GTF2A1-AS1, ENSG00000287663, GPR68,
AL135818.1, OTUB2, SERPINA13P, BDKRB1, AL137786.3, RPS2P3, EVL, SNORD114-5, LOC124903418, SNORD114-19, SNORD114-18, SNORD114-20, SNORD114-21, SNORD114-22, SNORD114-23, SNORD114-26, SNORD114-28, SNORD114-27, SNORD114-29, SNORD114-31, MIR154, MIR203A, MIR203B, IGHV1-67, IGHV4-80,
LINC02346, KLF13, ENSG00000215296, ACTC1, GJD2-DT, NUTF2P6, ENSG00000279409, AC020658.5, BAHD1, C15orf62, VPS18, LOC105376713, EXD1, CHP1, TYRO3, EHD4, PLA2G4E-AS1, PLA2G4F, ZNF106, UBR1, RN7SL487P, DUOXA1, ENSG00000235390, GABPB1, ENSG00000244879,
GABPB1-IT1, RPL32P30, MIR7973-1, MIR7973-2, RPS13P8, ENSG00000259709, TCF12-DT, TCF12, ENSG00000285253, POLR2M, ENSG00000259393, AC103740.2, USP3, SNX1, CIAO2A, RAB11A, SNAPC5, MIR4512, SMAD6, SMAD3-AS1, AC027237.4, TLE3, ENSG00000235420, ARIH1, ENSG00000261423,
CLK3, AC100835.1, PRMT2IP, PTPN9, LINGO1-AS1, AC104758.2, CHRNB4, ENSG00000279235, BCL2A1, ZFAND6, ENSG00000270919, MIR5572, SAXO2, CPEB1, CPEB1-AS1, SNHG21, AC105339.6, HOMER2, ENSG00000286505, ENSG00000291212, AKAP13, AGBL1, MIR1179, ENSG00000261549, RNU7-195P,
KIF7, AP3S2, GDPGP1, CIB1, ENSG00000284626, NGRN, UNC45A, ENSG00000258754, NOP35P1, ENSG00000280048, AC012409.4, NR2F2, LINC02251, FAM169BP, TM2D3, ENSG00000289028, ENSG00000290010, LUC7L, MRPL28, ENSG00000261691, ENSG00000279136, UNKL, PDPK1, SNORA3C, PRSS22,
AC003965.2, AC004233.3, CLDN9, MEFV, UBN1, ENSG00000140650, TMEM186, ENSG00000260350, ENSG00000280153, RSL1D1, ENSG00000263307, GSPT1, MIR365A, AC009152.6, ARL6IP1, ENSG00000260342, SYT17, CRYM, AC005632.6, PDZD9, AC008870.1, PLK1, TNRC6A, IL21R, GSG1L,
NPIPB8, AC145285.6, AC009093.6, ENSG00000290680, MAZ, AC009133.4, AC012645.4, SEPTIN1, ZNF771, ENSG00000260899, TMEM265, MIR762HG, SETD1A, AC135048.3, ZNF668, AC135050.4, PRSS36, ITGAX, AC093520.1, TGFB1I1, LOC102723323, CHD9, AC007491.1, MIR3935, AC092140.1,
CFAP69P1, CPNE2, ENSG00000260148, KIFC3, SPMIP8, ENSG00000260068, EXOC3L1, FHOD1, AC027682.3, RNA5SP429, CYB5B, NFAT5, MIR1538, AC012321.1, NQO1, NQO1-DT, ZNF19, CHST4, PMFBP1, ENSG00000279591, RNU6-237P, MLKL, ENSG00000280152, AC009139.1, AC092142.2,
RN7SKP190, LOC101928417, CEDORA, MEAK7, MIR5093, AC092127.1, CLMB, MAP1LC3B, AC126696.1, RNF166, CBFA2T3, ENSG00000197912, AC010538.1, DBNDD1, DRC4, RPH3AL, ENSG00000262294, BHLHA9, MIR22, MIR212, MIR132, ENSG00000279562, SGSM2, ENSG00000280280, CLUH,
AC005696.1, CCDC92B, EMC6, TAX1BP3, CXCL16, LOC105371509, PITPNM3, SPICP3, SOX15, AC005291.2, ZNF18, ENSG00000289910, LINC02093, PMP22, ENSG00000251537, AC005324.5, LOC124903940, AC022596.2, ENSG00000290698, ENSG00000260328, MPRIP, AC104024.4, LOC644909, SREBF1, ENSG00000280198,
FLII, MIEF2, B9D1, MAPK7, AC115989.1, SPECC1, AC061975.7, TMEM97, AC104564.4, NSRP1, AC104984.2, hsa-mir-423, MIR423, MIR3184, AC011840.3, ENSG00000279431, EVI2A, ENSG00000278977, MIR193A, AC003101.2, SPACA3, AC022916.4, TAF15, CCL5, MIR378J,
ARHGAP23, LOC101929494, PNMT, CSF3, ENSG00000265799, KRT223P, KRTAP4-9, KRTAP4-6, ENSG00000248807, JUP, ATP6V0A1, EZH1, VPS25, PSME3, VAT1, NBR1, ETV4, TMUB2, ASB16-AS1, AC005180.2, AC015936.2, PLEKHM1, WNT3, AC018521.7, AC018521.2,
AC027801.3, COL1A1, MRPL27, EME1, AC021491.4, ANKRD40CL, AC015912.1, AKAP1, AKAP1-DT, MIR142, TSPOAP1-AS1, RNU1-52P, LINC01999, LOC105371856, AC005828.4, TACO1, PSMC5, FTSJ3, ERN1, ENSG00000289957, TEX2, ENSG00000264057, RNA5SP444, PSMD12, SOX9,
SOX9-AS1, AC064805.1, GRB2, MIR3678, MYO15B, ERLN, ENSG00000228218, PRPSAP1, PGS1, RPTOR, AC127496.5, TSPAN10, PPP1R27, AC129510.2, FOXK2, USP14, THOC1, ENSG00000263884, YES1, AP000894.4, ENSG00000266575, LOC105371956, EMILIN2, ENSG00000289061, ARHGAP28,
TXNDC2, VAPA, AP005271.1, AP001180.2, MPPE1, ENSG00000267661, ENSG00000280302, ENSG00000289550, AFG3L2, ENSG00000267199, ENSG00000279962, RNU6-316P, AC106037.3, NPC1, LAMA3, AC104961.1, SS18, DSC2, GAREM1, LOC112268208, DTNA-AS1, AC007998.4, RPRD1A, ENSG00000267337, ENSG00000266988,
ENSG00000267097, ENSG00000280212, RAB27B, TCF4, ATP8B1-AS1, LOC105372143, ENSG00000267597, CCDC102B, ENSG00000264845, LOC105372187, ENSG00000265946, AC009704.3, AC027575.2, ENSG00000267409, FGF22, TMEM259, SBNO2, CIRBP, DOT1L, GADD45B, NFIC, PIP5K1C, ZFR2, ZBTB7A, EBI3,
UBXN6, PTPRS, LRRC8E, CD320, ENSG00000279426, ZNF562, OLFM2, ENSG00000167807, FDX2, ZNF433-AS1, ENSG00000286098, AC018761.1, TRMT1, ENSG00000266913, RASAL3, OR10H1, CLEC4OP, ENSG00000291059, ENSG00000267517, AP1M1, AC020911.3, KLF2-DT, EPS15L1, C19orf44, CALR3,
AC008764.7, ENSG00000279748, MRPL34, ANO8, GTPBP3, MAP1S, ARRDC2, ENSG00000279172, PGPEP1, ELL, COPE, DDX49, ENSG00000259242, ZNF93, ZNF276-AS1, AC005307.1, POP4, C19orf12, ENSG00000289030, AC008805.2, ENSG00000267714, LSM14A, AC010504.1, SCN1B, LINC01531,
ENSG00000267142, AC092295.1, ZNF260, PPP1R14A, C19orf33, ACTN4, HNRNPL, FBXO27, GMFG, SAMD4B, AC011445.2, ENSG00000288919, MAP3K10, ITPKC, SNRPA, ACTMAP, AC011510.1, DEDD2, ENSG00000213904, LYPD3, XRCC1, L34079.3, SMG9, CEACAM16-AS1, FOSB,
GIPR, IRF2BP1, IGFL4, AP2S1, DHX34, ENSG00000288827, ENSG00000278999, CARD8, AC008403.3, RASIP1, ENSG00000268669, PRR12, PRMT1, ENSG00000269352, PNKP, TBC1D17, AKT1S1, IL4I1, ATF5, NUP62, KLK6, CLDND2, ENSG00000269403, NKG7, SIGLEC10,
ZNF175, FPR1, ZNF614, CACNG7, RPS9, AC245052.1, IL11, ZSCAN18, ZNF8-ERVK3-1, ZNF8-DT, ZNF8, TRAPPC12, ENSG00000236790, ENSG00000236008, ENSG00000225642, ENSG00000244310, LOC105373418, RNU4-73P, HPCAL1, NOL10, RN7SL832P, LINC01954, GREB1, AC106875.2, LOC100506405,
MIR3681HG, ENSG00000290030, MIR3125, RN7SKP168, AC012506.2, NCOA1, AC013267.2, EFR3B, LINC01381, DTNB, MAPRE3, AC013403.2, KRTCAP3, ZNF512, ENSG00000259080, ENSG00000223951, QPCT, ENSG00000285925, LINC02613, ENSG00000227028, THADA, ENSG00000228481, MSH6, AC008280.3, PRORSD1P,
RPS20P9, LINC02579, RAB1A, AC012370.1, ENSG00000214533, LINC01812, ANTXR1, RNU6-1216P, RNA5SP96, SNRNP27, MXD1, TIMCC, AC022201.2, ATP6V1B1-AS1, STAMBP, INO80B, INO80B-WBP1, MIR5000, RETSAT, ELMOD3, ENSG00000203363, ST3GAL5, KDM3A, CD8A, CYTOR,
ENSG00000284879, ENSG00000283270, ENSG00000261522, NEURL3, KANSL3, AC092675.1, IL1R1, IL33R, AC007278.1, ENSG00000235522, MIR4435-2HG, ENSG00000231747, SLC20A1, IL1B, LOC124907880, ENSG00000270815, LIMS2, PLEKHB2, G3BP1P1, LCT-AS1, MANEALP1, HNMT, ENSG00000279876, LINC01911, LINC01931,
AC104777.1, NMI, RIF1, GPD2, ENSG00000286530, ENSG00000224467, FAP, AC019197.1, LOC124900531, DYNC1I2, LINC01305, MIR6512, ZNF385B, NCKAP1, AC093639.3, GULP1, STK17B, HECW2-AS1, MPP4, ENSG00000289002, AC072062.1, DIRC3, MIR6809, TMBIM1, PRKAG3,
DNPEP, INHA, OBSL1, SLC4A3, LOC124908064, ENSG00000233868, SCYGR1, SCYGR2, DAW1, ENSG00000183514, CAB39, AC017104.1, ENSG00000289018, RNU6-107P, AC005538.3, RAB17, RAB17-DT, MAB21L4, LINC01433, AL133396.2, AL121890.5, AL354824.1, SNAP25, AL050403.2, LOC102606466,
AL133331.1, RN7SL864P, AL035045.1, THBD, CST4, BCL2L1, ASXL1, NOL4L, MAPRE1, NECAB3, AL121906.1, ENSG00000231034, GGT7, ENSG00000235214, FER1L4, LOC124904972, AL035420.1, NORAD, EPB41L1, BLCAP, SNHG17, SNORA71A, ENSG00000199691, SACK1D, MIR6871,
SGK2, GTSF1L, LINC01728, HNF4A, SERINC3, DBNDD2, CTSA, NEURL2, ZNF335, MMP9, OCSTAMP, RNU6-563P, AL354813.1, AL357558.3, LINC01273, CEBPB, PELATON, ENSG00000228663, APCDD1L, APCDD1L-DT, LOC105372703, ADRM1, AL354836.1, ENSG00000273812, ENSG00000289634,
SLCO4A1-AS1, PTK6, GMEB2, MHENCR, ZNF512B, TCEA2, AC079801.1, HSPA13, ENSG00000228600, ENSG00000233236, MIR155HG, CYYR1-AS1, ADAMTS1, ENSG00000236056, KRTAP20-4, SOD1, ENSG00000234509, ENSG00000238220, DYRK1A, KCNJ6, DSCR4, DSCR8, ENSG00000289445, TMEM97P1, AP001062.3,
SUMO3, ITGB2, COL6A1, AP001476.3, SPATC1L, ENSG00000228404, XKR3, CECR2, AC007326.2, CLDN5, SEPTIN5, TXNRD2, COMT, MIR4761, LINC00896, CRKL, LOC107985532, MIR301B, MIR130B, RNA5SP493, ENSG00000289564, ENSG00000249333, ZNF280A, ENSG00000253120, ENSG00000253234,
GNAZ, RSPH14, RAB36, SNRPD3, GUCD1, GGT1, RHBDD3, EWSR1, NF2, SLC35E4, SMTN, SELENOM, PISD, FBXO7, EIF3D, NCF4-AS1, CYTH4, LOC100506271, TRIOBP, CSNK1E, AL021707.7, AL031590.1, RPL3, SNORD43, MGAT3-AS1,
ATF4, SACK1F, SEPTIN3, ENSG00000279642, RTL6, PRR5, Z82202.2, LOC124905143, MOV10L1, CR559946.1, AC087430.1, ARL8B, GRM7-AS3, CRELD1, CIDECP1, GHRLOS, ENSG00000276678, ATG7, RPL13AP27, IQSEC1, CCDC174, MRPS25, AC090948.2, TBC1D5, SATB1,
ENSG00000228956, RAB5A, EFHB, ZNF385D-AS2, EIF3KP2, CMC1, ENSG00000287774, ENSG00000223899, GLB1, TMPPE, ARPP21-AS1, GOLGA4, GOLGA4-AS1, VILL, EEF1GP3, RPL7AP83, SACM1L, ENSG00000230530, CCR3, ALS2CL, RHOA, TCTA, ENSG00000290318, CDHR4, GNAI2,
SEMA3B, RNA5SP131, DCAF1, ENSG00000242849, WDR82, GNL3, PBRM1, ENSG00000279144, RFT1, ARF4, ENSG00000272146, DNASE1L3, SNRPB2P1, SLC25A26, MITF, SAMMSON, EIF4E3, LINC00877, AC134508.2, LINC02047, FAM86DP, LINC02018, AC108690.1, LINC03214, VGLL3,
RNU6-712P, CLDND1, CLDND1-AS1, LINC00973, ENSG00000242759, CIP2A, DZIP3, AC117430.1, LOC124909412, AC126182.3, SEMA5B, LOC124906346, 7SK, ENSG00000280042, FAM86JP, LINC02614, LOC105374088, MIR7976, ABTB1, ENSG00000250129, ARMC8, NME9, RASA2, ENSG00000285558, U2SURP,
U2SURP-AS1, GYG1, WWTR1, WWTR1-AS1, PFN2, ENSG00000240477, AC117386.2, TSC22D2, SERP1, SELENOT, GPR87, P2RY13, ENSG00000242908, RAP2B, AC117394.2, ENSG00000289885, GPR149, LOC105374171, ENSG00000239443, LINC00881, ENSG00000289409, PTX3, ENSG00000206120, PRKCI, AC061708.1,
NLGN1-AS1, AC104640.1, RNU6-681P, LOC124906348, USP13, ENSG00000238837, AC083801.2, EIF3EP4, PSMD2, FAM131A, EPHB3, LINC02052, LOC101929106, ENSG00000224187, P3H2, CCDC50, LOC124906319, SDHAP2, ENSG00000224614, TFRC, NAA50P2, ENSG00000226435, ENSG00000291192, NEUID, TMEM175,
GAK, IDUA, SH3BP2, FAM86EP, ENSG00000253917, SLC2A9-AS1, LOC100422637, CPEB2-DT, MED28, MED28-DT, MIR218-1, ENSG00000289902, SOD3, PI4K2B, SEPSECS, ENSG00000281501, AC024132.1, LINC02261, AC068944.1, ENSG00000286212, ARAP2, ARAP2-AS1, LINC01258, TMEM156, LNX1,
CRACD, PAICS, PPAT, SRP72, ENSG00000289393, AC013724.1, UGT2B7, RUFY3, ADAMTS3, LINC02499, ENSG00000249051, CXCL2, ENSG00000289241, AC092674.1, AC112253.1, FGF5, AC124016.2, SEC31A, THAP9, THAP9-AS1, AC021192.1, RPL31P24, MIR1255A, ENSG00000224207, ENSG00000249519,
ENSG00000251312, ANK2, FGF2, LOC124900774, ENSG00000251526, ENSG00000280711, NOCT, NDUFC1, NAA15, INPP4B, USP38, USP38-DT, AC097658.3, RPSAP36, ENSG00000273621, RN7SKP235, C4orf51, AC097372.1, MIR7849, AC092435.1, MIR4799, GATB, RN7SL446P, LOC105377503, NPY5R,
ENSG00000249623, AADAT, LINC02174, AC093849.3, AC116616.1, MIR3945HG, ENSG00000249539, ZFP42, LOC124901165, AC126768.3, LINC01513, ENSG00000250106, ENSG00000251196, DNAH5, MYO10, AC026785.3, LINC02217, CDH18, RNU6-363P, TMEM183AP2, AC034223.1, AGXT2, NUP155, ENSG00000248216, ENSG00000250629,
CARD6, AC008875.1, SLC60A2P1, AC008786.1, LINC02057, ENSG00000248846, MAST4, ENSG00000229666, CDK7, ENSG00000249743, NSA2, GFM2, ANKDD1B, POC5, F2RL2, RN7SL208P, S100Z, ENSG00000249372, ENSG00000214853, RNU6-606P, LYSMD3, AC008799.2, ARRDC3-AS1, FABP5P5, PCSK1,
ENSG00000251513, CHD1, LOC100289230, PAM, PDZPH1P, FER, ENSG00000248966, ENSG00000288965, LOC105379130, TICAM2, ENSG00000249249, PRR16, PPIC, ENSG00000249996, CSNK1G3, ENSG00000288766, LOC124901189, MARCHF3, RPL11P2, HINT1, ACSL6, CSF2, IL4, RPS13P6, CDKL3,
UBE2B, ENSG00000273345, AC005355.1, SEC24A, NPY6R, PROB1, ECSCR, ENSG00000279686, CD14, PCDHA13, ENSG00000278901, PCDHB3, ARAP3, ENSG00000289478, DELE1, MIR5197, PRELID2, RBM27, RBM27-POU4F3, RNU6-588P, CSF1R, AC091962.1, MIR378H, AC010476.2, LINC01932,
AC008703.1, LOC102546299, STK10, ENSG00000290019, ENSG00000288737, CREBRF, ENSG00000251670, MIR4634, CLTB, MIR4281, MXD3, DDX41, N4BP3, TRIM7, ENSG00000250900, SNORD96A, DUSP22, ENSG00000287265, FARS2-AS1, FARS2-AS2, F13A1, LOC105374901, AL158817.1, RREB1, BLOC1S5,
BLOC1S5-TXNDC5, TFAP2A-AS2, PHACTR1, AL353152.2, ENSG00000287626, AL022726.1, C6orf62, LINC02828, ENSG00000288851, AL160400.1, RIPOR2, AL133268.3, H4C8, ENSG00000289447, ZNF184, AL021918.5, RN7SL471P, ENSG00000235290, RNF39, RPP21, PRR3, GNL1, HCG20, ENSG00000237775, DDR1,
GTF2H4, ENSG00000288473, ENSG00000288587, MICB, MICB-DT, VWA7, ENSG00000286974, PRRT1, PPT2, PPT2-EGFL8, LOC100507547, ENSG00000285085, HLA-DOB, MIR219A1, LINC01016, HMGA1, SMIM29-AS1, ATP6V1FP1, ZNF76, ENSG00000227154, FKBP5, SRPK1, SRSF3, ENSG00000285888, PIM1,
ENSG00000237947, TFEB, TOMM6, GTPBP2, AL136131.2, HSP90AB1, NFKBIE, RUNX2, RCAN2, RPL36P10, ADGRF4, CENPQ, MMUT, TIAL1P1, RNU6-626P, BEND6, ENSG00000289911, PTP4A1, AL135905.1, LOC128125822, RNU6-411P, ENSG00000239626, RPS6P8, CGAS, EEF1A1,
ENSG00000218483, MYO6, AL359715.1, ENSG00000279022, ME1, ENSG00000220871, RNU6-1106P, RNU6-117P, RNU6-1115P, AMD1, TRAF3IP2, Z99289.2, Z99289.3, LOC124901497, ENSG00000236347, LINC02534, ENSG00000234117, CEP85L, ENSG00000219784, HINT3, SAMD3, LINC01013, ENSG00000280155, AL591115.1, SLC2A12,
SGK1, LINC03002, ARFGEF3, AL031772.1, LINC01625, LINC02941, MIR3668, ENSG00000229017, UTRN, ENSG00000288551, ENSG00000216811, ZC3H12D, GINM1, PCMT1, ULBP1, PLEKHG1, ENSG00000218996, ARID1B, RSPH3, TAGAP-AS1, LOC124901449, ENSG00000292246, LOC112267969, DKFZp451B082, AL450345.1,
RNU6-730P, ENSG00000216624, SFT2D1, LOC100289495, AL356123.1, AL109924.4, ENSG00000249852, DNAAF5, ADAP1, MIR589, AC006483.2, ACTB, PMS2, RPA3, DGKB, SNORA63, MACC1, GIRGL, ENSG00000234999, ENSG00000286507, ENSG00000253552, SCRN1, MTURN, AC005154.4, AQP1,
FKBP9, YAE1-DT, YAE1, AC005537.1, LOC124901619, URGCP, MIR6838, AC004869.2, AC020743.2, RNU6-912P, CLDN4, LAT2, GTF2I, CCL26, CCL24, TMEM120A, ENSG00000230882, RNU6-863P, ENSG00000290729, EIF4EP4, ENSG00000270812, AC002456.1, GNGT1, MIR4652, GNG11,
PPP1R9A-AS1, SEM1, BHLHA15, TMEM130, PDAP1, BUD31, CYP3A51P, PVRIG, SPACDR, PCOLCE-AS1, ENSG00000224415, LOC105375440, AC004917.1, LOC124901861, MET, MIR6132, ENSG00000242162, LOC105375501, ENSG00000290319, RNU6-1272P, TRBV13, ENSG00000288882, PRSS3P1, PRSS2, TPK1,
CUL1, AC005229.4, RNU7-20P, ENSG00000286171, AC073140.2, ATG9B, SLC4A2, CHPF2, RHEB, EN2, EN2-DT, ENSG00000255128, LOC105379224, RP1L1, TDH-AS1, DEFB134, ENSG00000253257, TUSC3, LOC100128993, AC068880.3, CSGALNACT1-AS1, CSGALNACT1, LOC105379311, LGI3, RHOBTB2-AS1,
LOC254896, ENSG00000284956, TNFRSF10A, TNFRSF10A-DT, AC107373.3, PPP2R2A, STMN4, MIR3622B, ENSG00000279302, MIR3622A, SCARA5, GSR, AF279873.3, LOC124902062, LINC01605, AC124067.2, ENSG00000243095, RPL17P30, AP3M2, CHRNA6, MCM4, RNA5SP531, AC022034.4, LINC02984, RP1,
SNORA1B, NSMAF, ENSG00000285971, XRCC6P4, RNU6-1324P, CPA6, ENSG00000253173, ENSG00000213003, EYA1, LY96, PKIA-AS1, LOC101927040, RN7SL41P, ENSG00000253237, AC060765.1, ATP6V0D2, AC010834.1, RPS4XP10, STK3, OSR2, AC016877.3, AC018442.2, RNF19A, RPS20P23, AC027373.1,
ENSG00000202360, AP003469.3, ZNF706, LOC124901995, AC025370.1, AC025370.2, RNU7-84P, SYBU, ENSG00000253434, MAL2, MAL2-AS1, CCN3, ENPP2, AC135166.1, FER1L6-AS1, AC100871.2, LOC101927588, RNF139, RNF139-DT, LINC00964, LOC105375743, LRATD2, ENSG00000253438, CASC11, ENSG00000278324,
MIR1207, AC100822.1, ENSG00000254275, AC103718.1, LOC124902026, MIR30B, LINC02055, ARC, ENSG00000289411, SLURP2, LYNX1, PYCR3, SACK1H, MIR4664, EPPK1, SPATC1, AL158832.2, DOCK8, AL158832.1, KANK1, INSL4, PLGRKT, KDM4C, LOC100130801, BNC2-AS1,
ADAMTSL1, TUBB8P1, LINC01239, ELAVL2, AL161628.1, CAAP1, C9orf72, RIGI, AL589642.2, NFX1, ENSG00000279336, IL11RA, PHF24, ENSG00000279489, RUSC2, RNU4-53P, ENSG00000288571, GRHPR, ENSG00000289295, ENSG00000279706, KLF9, AL135924.2, ZFAND5, ENSG00000288865, CYP1D1P,
ENSG00000235298, SLC28A3-AS1, ISCA1, ENSG00000288903, LINC02843, SHC3, PTPDC1, PRXL2C, AL359710.1, RPL31P43, LOC100288416, PALM2AKAP2, RNU6-1039P, SUSD1, ENSG00000225513, RNF183, BSPRY, HDHD3, POLE3, C9orf43, TLR4, ENSG00000285082, FBXW2, B3GALT9, DAB2IP,
OR1J1, ADGRD2, ENSG00000229582, AL161731.1, AL360268.1, SLC25A25, DNM1, CIZ1, NUP188, DOLK, AL158151.4, ENSG00000224988, HMCN2, ENSG00000289933, ENSG00000236658, AIF1L, PAEP, PAEPP1, ENSG00000290889, LCN9, ENSG00000238058, GPSM1, DKFZP434A062, LINC01451, TUBB4B,
CRLF2, AC003685.1, TBL1X, HMGN1P33, ENSG00000282840, TMSB4X, PIR, ACE2, PHEX, TAB3, DDX3X, ENSG00000225238, KDM6A, LINC01204, ENSG00000270069, UBA1, SLC35A2, ENSG00000289245, MAGIX, PLP2, HEPH, ENSG00000228328, MIR676, RNA5SP507, ENSG00000229324,
SNX12, CXorf65, KLHL4, MIR548M, ENSG00000289870, MIR3978, LONRF3, STAG2, ENSG00000232787, LINC02243, SMIM10, ENSG00000231513, FHL1, MAMLD1, CD99L2, ABCD1, RPL10, AC245140.2, RAB39B, CLIC2
